Gene list: MP_DECREASED_ANGIOGENESIS
Species: Mus musculus
Database: MSigDB 2026.2.Mm, Mammalian Phenotype Ontology
Description: reduced process of blood vessel formation and the subsequent remodeling process; does not refer to the initial establishment of the vascular network
Exact source: MP:0005602

Members (83):
- Abi1 (abl interactor 1)
- Agtr2 (angiotensin II receptor, type 2)
- Angpt1 (angiopoietin 1)
- Angptl4 (angiopoietin-like 4)
- Arhgap31 (Rho GTPase activating protein 31)
- Arhgef4 (Rho guanine nucleotide exchange factor 4)
- Atp2a2 (ATPase, Ca++ transporting, cardiac muscle, slow twitch 2)
- Bcas3 (BCAS3 microtubule associated cell migration factor)
- Ccdc88a (coiled coil domain containing 88A)
- Ccl2 (C-C motif chemokine ligand 2)
- Ccm2 (cerebral cavernous malformation 2)
- Ccn2 (cellular communication network factor 2)
- Cd151 (CD151 antigen)
- Cd44 (CD44 antigen)
- Cdh5 (cadherin 5)
- Cemip (cell migration inducing protein, hyaluronan binding)
- Chm (CHM Rab escort protein)
- Clic4 (chloride intracellular channel 4)
- Crebbp (CREB binding protein)
- Ctss (cathepsin S)
- Dcbld2 (discoidin, CUB and LCCL domain containing 2)
- Dusp3 (dual specificity phosphatase 3 (vaccinia virus phosphatase VH1-related))
- Egfl7 (EGF-like domain 7)
- Elk3 (ETS transcription factor ELK3)
- Eng (endoglin)
- Epo (erythropoietin)
- Epor (erythropoietin receptor)
- Esam (endothelial cell-specific adhesion molecule)
- Esm1 (endothelial cell-specific molecule 1)
- F11r (F11 receptor)
- Fbln5 (fibulin 5)
- Fbxw7 (F-box and WD-40 domain protein 7)
- Flvcr2 (feline leukemia virus subgroup C cellular receptor 2)
- Folh1 (folate hydrolase 1)
- Foxf1 (forkhead box F1)
- Fzd4 (frizzled class receptor 4)
- G6pdx (glucose-6-phosphate dehydrogenase X-linked)
- Gpr4 (G protein-coupled receptor 4)
- Gt(ROSA)26Sor (gene trap ROSA 26, Philippe Soriano)
- Hif1a (hypoxia inducible factor 1, alpha subunit)
- Icam1 (intercellular adhesion molecule 1)
- Itgb4 (integrin beta 4)
- Jcad (junctional cadherin 5 associated)
- Klf5 (Kruppel-like transcription factor 5)
- Lrp5 (low density lipoprotein receptor-related protein 5)
- Map3k3 (mitogen-activated protein kinase kinase kinase 3)
- Mapk7 (mitogen-activated protein kinase 7)
- Memo1 (mediator of cell motility 1)
- Mmp13 (matrix metallopeptidase 13)
- Mmp14 (matrix metallopeptidase 14 (membrane-inserted))
- Mmp2 (matrix metallopeptidase 2)
- Mmp25 (matrix metallopeptidase 25)
- Nostrin (nitric oxide synthase trafficker)
- Notch1 (notch 1)
- Nr2f2 (nuclear receptor subfamily 2, group F, member 2)
- Nrarp (Notch-regulated ankyrin repeat protein)
- Nrp1 (neuropilin 1)
- Pdgfrb (platelet derived growth factor receptor, beta polypeptide)
- Peak1 (pseudopodium-enriched atypical kinase 1)
- Pknox1 (Pbx/knotted 1 homeobox)
- Plat (plasminogen activator, tissue)
- Plaur (plasminogen activator, urokinase receptor)
- Pld1 (phospholipase D1)
- Plekhg5 (pleckstrin homology and RhoGEF domain containing G5)
- Plg (plasminogen)
- Rac2 (Rac family small GTPase 2)
- Ramp2 (receptor (calcitonin) activity modifying protein 2)
- Rap1a (Rap1a member of RAS oncogene family)
- Rnf7 (ring finger protein 7)
- Robo4 (roundabout guidance receptor 4)
- Runx2 (runt related transcription factor 2)
- Scd1 (stearoyl-Coenzyme A desaturase 1)
- Sdc2 (syndecan 2)
- Sdc4 (syndecan 4)
- Serpine1 (serine (or cysteine) peptidase inhibitor, clade E, member 1)
- Shc1 (src homology 2 domain-containing transforming protein C1)
- Smad5 (SMAD family member 5)
- Tlr2 (toll-like receptor 2)
- Tlr4 (toll-like receptor 4)
- Tmem201 (transmembrane protein 201)
- Tnni2 (troponin I, skeletal, fast 2)
- Vash2 (vasohibin 2)
- Vegfa (vascular endothelial growth factor A)
